Myc (Myc proto-oncogene, bHLH transcription factor) (part 5 of 5)
Mus musculus, TFLink, small- and large-scale evidence

Targets, continued:
Smok2b, Smok3a, Smok3b, Smox, Smpd1, Smpd2, Smpd3, Smpd4, Smpd5, Smpdl3a, Smpdl3b, Smpx, Sms, Smtn, Smtnl2, Smu1, Smurf1, Smurf2, Smyd1, Smyd2, Smyd3, Smyd4, Smyd5, Snai1, Snai2,
Snai3, Snap23, Snap25, Snap29, Snap47, Snap91, Snapc1, Snapc2, Snapc3, Snapc4, Snapc5, Snapin, Snca, Sncaip, Sncb, Snd1, Sned1, Snf8, Snhg11, Snhg16, Snip1, Snn, Snorc, Snrk, Snrnp200,
Snrnp25, Snrnp27, Snrnp35, Snrnp40, Snrnp48, Snrnp70, Snrpa, Snrpa1, Snrpb, Snrpb2, Snrpc, Snrpd1, Snrpd2, Snrpd3, Snrpe, Snrpg, Snrpn, Snta1, Sntb1, Sntb2, Sntg1, Sntg2, Snu13, Snupn, Snurf,
Snw1, Snx1, Snx10, Snx11, Snx12, Snx13, Snx14, Snx15, Snx16, Snx17, Snx18, Snx19, Snx2, Snx20, Snx21, Snx22, Snx24, Snx25, Snx27, Snx29, Snx3, Snx30, Snx31, Snx32, Snx33,
Snx4, Snx5, Snx6, Snx7, Snx8, Snx9, Soat1, Soat2, Sobp, Socs1, Socs2, Socs3, Socs4, Socs5, Socs6, Socs7, Sod1, Sod2, Sod3, Sofu1, Son, Sorbs1, Sorbs2, Sorbs3, Sorcs1,
Sorcs2, Sord, Sorl1, Sort1, Sos1, Sos2, Sostdc1, Sowaha, Sowahb, Sowahc, Sox1, Sox10, Sox11, Sox12, Sox13, Sox14, Sox15, Sox17, Sox18, Sox21, Sox30, Sox4, Sox5, Sox6, Sox7,
Sox8, Sox9, Sp1, Sp100, Sp110, Sp140l2, Sp2, Sp3, Sp4, Sp5, Sp6, Sp7, Sp9, Spa17, Spaar, Spaca1, Spaca6, Spaca7, Spaca7b, Spaca9, Spag1, Spag11, Spag16, Spag17, Spag4,
Spag5, Spag6, Spag7, Spag9, Sparc, Sparcl1, Spart, Spast, Spata1, Spata13, Spata16, Spata17, Spata18, Spata2, Spata20, Spata21, Spata22, Spata24, Spata2l, Spata3, Spata31d1e, Spata31e2, Spata32, Spata33, Spata4,
Spata45, Spata6, Spata6l, Spata7, Spata9, Spatc1, Spats1, Spats2, Spats2l, Spc24, Spc25, Spcs1, Spcs2, Spcs3, Spdef, Spdl1, Spdya, Spdye4b, Specc1, Specc1l, Speer2, Speer4c2, Speer4e2, Spef1, Spef1l,
Spef2, Speg, Spem1, Spesp1, Spg11, Spg21, Spg7, Sphk1, Sphk2, Sphkap, Spi1, Spib, Spic, Spice1, Spidr, Spin1, Spin2c, Spin4, Spindoc, Spink1, Spink10, Spink13, Spink14, Spink2, Spink4,
Spink8, Spint1, Spint2, Spint4, Spint5, Spire2, Spmap2l, Spmip10, Spmip11, Spmip2, Spmip6, Spmip7, Spn, Spns1, Spns2, Spns3, Spo11, Spocd1, Spock1, Spock2, Spock3, Spon1, Spon2, Spop, Spopl,
Spout1, Spp1, Spp2, Sppl2a, Sppl2b, Sppl3, Spr, Spred1, Spred2, Spred3, Spring1, Sprn, Sprr1a, Sprtn, Spry1, Spry2, Spry4, Spryd3, Spryd4, Spryd7, Spsb1, Spsb2, Spsb3, Spsb4, Spta1,
Sptan1, Sptb, Sptbn1, Sptbn4, Sptlc1, Sptlc2, Sptssa, Sptssb, Spty2d1, Spx, Spz1, Sqle, Sqor, Sqstm1, Sra1, Srbd1, Src, Srcap, Srcin1, Srd5a1, Srd5a3, Srebf1, Srebf2, Srek1ip1, Srf,
Srfbp1, Srgap1, Srgap2, Srgap3, Srgn, Sri, Srl, Srm, Srms, Srp14, Srp19, Srp68, Srp72, Srp9, Srpk1, Srpk2, Srpk3, Srpra, Srprb, Srpx2, Srr, Srrd, Srrm1, Srrm2, Srrm3,
Srrm4, Srrt, Srsf1, Srsf10, Srsf11, Srsf12, Srsf2, Srsf3, Srsf4, Srsf5, Srsf6, Srsf7, Srsf9, Srxn1, Ss18, Ss18l1, Ss18l2, Ssb, Ssbp1, Ssbp2, Ssbp3, Ssbp4, Ssc4d, Ssc5d, Ssh1,
Ssh2, Ssh3, Ssmem1, Ssna1, Sspn, Sspo, Ssr1, Ssr2, Ssr3, Ssr4, Ssrp1, Sstr2, Ssu72, Ssx2ip, St13, St14, St18, St3gal1, St3gal2, St3gal3, St3gal4, St3gal5, St3gal6, St6gal1, St6gal2,
St6galnac2, St6galnac3, St6galnac4, St6galnac5, St6galnac6, St7, St7l, St8sia1, St8sia2, St8sia3, St8sia4, St8sia5, St8sia6, Stab1, Stab2, Stac, Stac2, Stac3, Stag1, Stag2, Stag3, Stam, Stam2, Stambp, Stambpl1,
Stap1, Stap2, Stard10, Stard13, Stard3, Stard3nl, Stard4, Stard5, Stard6, Stard7, Stard8, Stard9, Stat3, Stat5a, Stat5b, Stat6, Stau1, Stau2, Stbd1, Stc1, Stc2, Steap1, Steap2, Steap3, Steap4,
Stfa2l1, Stil, Stim1, Stim2, Stimate, Sting1, Stip1, Stk10, Stk11, Stk11ip, Stk16, Stk17b, Stk24, Stk25, Stk26, Stk3, Stk31, Stk32a, Stk32b, Stk32c, Stk33, Stk35, Stk36, Stk38, Stk38l,
Stk39, Stk4, Stk40, Stkld1, Stmn1, Stmn2, Stmnd1, Stn1, Stom, Stoml1, Stoml2, Ston1, Ston2, Stox1, Stox2, Stpg1, Stpg2, Stra6, Stra6l, Strada, Stradb, Strap, Strbp, Strip1, Strip2,
Strn, Strn3, Strn4, Stt3a, Stt3b, Stub1, Stum, Stx11, Stx12, Stx16, Stx17, Stx18, Stx19, Stx1a, Stx2, Stx3, Stx4a, Stx5a, Stx6, Stx7, Stx8, Stxbp1, Stxbp2, Stxbp3, Stxbp4,
Stxbp5, Stxbp5l, Stxbp6, Styk1, Styx, Styxl1, Sub1, Sucla2, Suclg1, Suclg2, Sucnr1, Suco, Suds3, Sufu, Sugct, Sugp1, Sugp2, Sugt1, Sulf1, Sulf2, Sult1a1, Sult1b1, Sult1c2, Sult1d1, Sult2a3,
Sult2a8, Sult2b1, Sult5a1, Sult6b1, Sumf1, Sumf2, Sumo1, Sumo2, Sumo3, Sun1, Sun2, Sun3, Suox, Supt16, Supt20, Supt3, Supt4a, Supt5, Supt6, Supt7l, Supv3l1, Surf1, Surf2, Surf4, Surf6,
Susd1, Susd2, Susd3, Susd4, Susd6, Suv39h1, Suv39h2, Suz12, Sv2a, Sv2b, Sv2c, Sval1, Sval2, Svbp, Svep1, Svil, Svip, Svop, Svopl, Swap70, Swi5, Swsap1, Swt1, Syap1, Sybu,
Syce1, Syce1l, Syce2, Syce3, Sycp1, Sycp2, Sycp2l, Sycp3, Syde1, Syde2, Syf2, Syk, Sympk, Syn1, Syn2, Syn3, Syna, Sync, Syncrip, Syndig1, Syndig1l, Syne1, Syne2, Syne3, Syne4,
Syngap1, Syngr1, Syngr2, Syngr3, Syngr4, Synj1, Synj2, Synj2bp, Synm, Synpo, Synpo2, Synpo2l, Synpr, Synrg, Syp, Sypl1, Sypl2, Sys1, Syt1, Syt10, Syt11, Syt12, Syt13, Syt14, Syt15,
Syt16, Syt17, Syt2, Syt3, Syt4, Syt5, Syt6, Syt7, Syt8, Syt9, Sytl1, Sytl3, Syvn1, Szrd1, Szt2, Taar3, Taar4, Taar7a, Taar7b, Taar8c, Taar9, Tab1, Tab2, Tab3, Tac1,
Tac2, Tacc1, Tacc2, Tacc3, Taco1, Tacr1, Tada1, Tada2a, Tada2b, Tada3, Taf1, Taf10, Taf11, Taf12, Taf13, Taf15, Taf1a, Taf1b, Taf1c, Taf1d, Taf3, Taf4, Taf4b, Taf5, Taf5l,
Taf6, Taf6l, Taf7, Taf8, Taf9, Tafa2, Tafa3, Tafa4, Tafa5, Tagap, Tagln, Tagln2, Tagln3, Tal1, Tal2, Taldo1, Tamalin, Tamm41, Tanc1, Tanc2, Tango2, Tank, Taok1, Taok2, Taok3,
Tap1, Tap2, Tapbp, Tapbpl, Tapt1, Tarbp1, Tarbp2, Tardbp, Tarm1, Tars1, Tars2, Tars3, Tas1r1, Tas1r3, Tas2r114, Tas2r120, Tas2r122, Tas2r13, Tas2r138, Tas2r16, Tas2r41, Tasl2, Tasor, Tasor2, Tasp1,
Tat, Tatdn1, Tatdn2, Tatdn3, Tax1bp1, Tax1bp3, Taz, Tbata, Tbc1d1, Tbc1d10a, Tbc1d10b, Tbc1d10c, Tbc1d12, Tbc1d13, Tbc1d14, Tbc1d15, Tbc1d16, Tbc1d17, Tbc1d19, Tbc1d2, Tbc1d20, Tbc1d22a, Tbc1d22b, Tbc1d23, Tbc1d24,
Tbc1d25, Tbc1d2b, Tbc1d30, Tbc1d31, Tbc1d32, Tbc1d4, Tbc1d5, Tbc1d7, Tbc1d8, Tbc1d8b, Tbc1d9, Tbc1d9b, Tbca, Tbcb, Tbcc, Tbccd1, Tbcd, Tbce, Tbcel, Tbck, Tbk1, Tbkbp1, Tbl1x, Tbl1xr1, Tbl2,
Tbl3, Tbp, Tbpl1, Tbr1, Tbrg1, Tbrg4, Tbx15, Tbx18, Tbx19, Tbx2, Tbx20, Tbx21, Tbx22, Tbx3, Tbx4, Tbx5, Tbx6, Tbxa2r, Tbxas1, Tc2n, Tcaf1, Tcaf2, Tcaim, Tcam1, Tcap,
Tcea1, Tcea2, Tcea3, Tceal1, Tceal3, Tceal5, Tceal6, Tceal7, Tceal8, Tceal9, Tceanc, Tceanc2, Tcerg1, Tcerg1l, Tcf12, Tcf15, Tcf19, Tcf23, Tcf24, Tcf25, Tcf3, Tcf4, Tcf7, Tcf7l2, Tcfl5,
Tchhl1, Tchp, Tcim, Tcirg1, Tcl1, Tcl1b5, Tcn2, Tcof1, Tcp1, Tcp11, Tcp11l1, Tcp11l2, Tcp11x2, Tcta, Tcte2, Tcte3, Tctn1, Tctn3, Tdg, Tdh, Tdo2, Tdp1, Tdp2, Tdpoz2, Tdpoz3,
Tdrd1, Tdrd12, Tdrd3, Tdrd5, Tdrd6, Tdrd7, Tdrd9, Tdrkh, Tdrp, Tead2, Tead3, Tec, Tecpr1, Tecpr2, Tecr, Tecrl, Tectb, Tedc1, Tedc2, Teddm2, Tef, Tefm, Tek, Tekt1, Tekt5,
Telo2, Ten1, Tenm1, Tenm2, Tenm3, Tenm4, Tent2, Tent4a, Tent4b, Tent5a, Tent5b, Tent5c, Tent5d, Tep1, Tepsin, Terb1, Terf1, Terf2, Terf2ip, Tert, Tes, Tesc, Tesk1, Tesk2, Tesmin,
Tespa1, Tet1, Tet2, Tet3, Tex10, Tex12, Tex13c2, Tex14, Tex15, Tex19.1, Tex2, Tex22, Tex26, Tex261, Tex264, Tex29, Tex30, Tex35, Tex44, Tex46, Tex47, Tex48, Tex50, Tex55, Tex9,
Tfam, Tfap2b, Tfap2c, Tfap2d, Tfap2e, Tfap4, Tfb1m, Tfb2m, Tfcp2, Tfcp2l1, Tfdp1, Tfdp2, Tfe3, Tfeb, Tff1, Tff2, Tff3, Tfg, Tfip11, Tfpi, Tfpi2, Tfpt, Tfr2, Tfrc, Tg,
Tgds, Tgfa, Tgfb1, Tgfb1i1, Tgfb2, Tgfb3, Tgfbi, Tgfbr1, Tgfbr2, Tgfbr3, Tgfbr3l, Tgfbrap1, Tgif1, Tgif2, Tgm1, Tgm2, Tgm3, Tgm5, Tgm6, Tgm7, Tgoln1, Tgs1, Tgtp1, Tgtp2, Th,
Tha1, Thada, Thap1, Thap11, Thap12, Thap2, Thap3, Thap4, Thap7, Thbd, Thbs1, Thbs2, Thbs3, Thbs4, Them4, Them5, Them6, Them7, Themis, Themis2, Themis3, Thg1l, Thnsl1, Thnsl2, Thoc1,
Thoc2, Thoc2l, Thoc3, Thoc6, Thoc7, Thop1, Thpo, Thra, Thrap3, Thrb, Thrsp, Thsd1, Thsd4, Thsd7a, Thsd7b, Thtpa, Thumpd1, Thumpd2, Thumpd3, Thy1, Thyn1, Tia1, Tial1, Tiam1, Tiam2,
Ticam1, Ticam2, Ticrr, Tie1, Tifa, Tifab, Tigar, Tigd2, Tigd3, Tigd5, Tigit, Timcc, Timd2, Timd5, Timeless, Timm10, Timm10b, Timm13, Timm17a, Timm17b, Timm21, Timm22, Timm23, Timm29, Timm44,
Timm50, Timm8a1, Timm8b, Timm9, Timmdc1, Timp1, Timp2, Timp3, Timp4, Tinag, Tinagl1, Tinf2, Tiparp, Tipin, Tiprl, Tirap, Tjap1, Tjp1, Tjp2, Tjp3, Tk1, Tk2, Tkfc, Tkt, Tlcd1,
Tlcd2, Tlcd3a, Tlcd3b, Tlcd4, Tlcd5, Tldc2, Tle1, Tle2, Tle3, Tle4, Tle5, Tle6, Tlk1, Tlk2, Tll1, Tll2, Tln1, Tln2, Tlnrd1, Tlr1, Tlr11, Tlr12, Tlr2, Tlr3, Tlr4,
Tlr5, Tlr6, Tlr7, Tlr9, Tlx2, Tlx3, Tm2d1, Tm2d2, Tm2d3, Tm4sf1, Tm4sf19, Tm4sf20, Tm4sf4, Tm4sf5, Tm6sf1, Tm6sf2, Tm7sf2, Tm7sf3, Tm9sf1, Tm9sf2, Tm9sf3, Tm9sf4, Tma16, Tma7, Tmbim1,
Tmbim4, Tmbim6, Tmbim7, Tmc1, Tmc3, Tmc4, Tmc5, Tmc6, Tmc7, Tmc8, Tmcc1, Tmcc2, Tmcc3, Tmco1, Tmco2, Tmco4, Tmco5a, Tmco6, Tmed1, Tmed10, Tmed2, Tmed3, Tmed4, Tmed5, Tmed6,
Tmed7, Tmed8, Tmed9, Tmeff1, Tmeff2, Tmem100, Tmem101, Tmem102, Tmem106a, Tmem106b, Tmem106c, Tmem107, Tmem108, Tmem109, Tmem11, Tmem115, Tmem116, Tmem117, Tmem119, Tmem120a, Tmem120b, Tmem121, Tmem121b, Tmem123, Tmem125,
Tmem126a, Tmem126b, Tmem127, Tmem128, Tmem129, Tmem130, Tmem131, Tmem131l, Tmem132a, Tmem132b, Tmem132c, Tmem132e, Tmem135, Tmem138, Tmem139, Tmem140, Tmem141, Tmem143, Tmem144, Tmem145, Tmem147, Tmem14a, Tmem14c, Tmem150a, Tmem150c,
Tmem151a, Tmem154, Tmem156, Tmem158, Tmem160, Tmem161a, Tmem161b, Tmem163, Tmem164, Tmem165, Tmem167, Tmem167b, Tmem168, Tmem169, Tmem170, Tmem170b, Tmem171, Tmem174, Tmem175, Tmem176a, Tmem176b, Tmem177, Tmem178, Tmem178b, Tmem179,
Tmem179b, Tmem18, Tmem181a, Tmem182, Tmem183a, Tmem184a, Tmem184b, Tmem184c, Tmem185a, Tmem185b, Tmem186, Tmem19, Tmem191, Tmem192, Tmem196, Tmem198, Tmem198b, Tmem200a, Tmem200b, Tmem200c, Tmem201, Tmem202, Tmem203, Tmem204, Tmem205,
Tmem208, Tmem209, Tmem210, Tmem212, Tmem213, Tmem214, Tmem215, Tmem216, Tmem217, Tmem218, Tmem219, Tmem220, Tmem221, Tmem222, Tmem223, Tmem229a, Tmem229b, Tmem230, Tmem231, Tmem232, Tmem234, Tmem235, Tmem237, Tmem238, Tmem238l,
Tmem240, Tmem242, Tmem243, Tmem245, Tmem247, Tmem248, Tmem25, Tmem252, Tmem253, Tmem255b, Tmem256, Tmem258, Tmem259, Tmem26, Tmem260, Tmem263, Tmem265, Tmem266, Tmem267, Tmem268, Tmem270, Tmem271rt, Tmem273, Tmem274, Tmem275,
Tmem278, Tmem33, Tmem35b, Tmem37, Tmem38a, Tmem38b, Tmem39a, Tmem39b, Tmem40, Tmem41b, Tmem42, Tmem43, Tmem44, Tmem45a, Tmem45b, Tmem47, Tmem50a, Tmem50b, Tmem51, Tmem52, Tmem52b, Tmem53, Tmem54, Tmem59, Tmem59l,
Tmem60, Tmem62, Tmem63a, Tmem63b, Tmem63c, Tmem64, Tmem65, Tmem67, Tmem68, Tmem69, Tmem70, Tmem71, Tmem74, Tmem74b, Tmem79, Tmem80, Tmem81, Tmem82, Tmem86a, Tmem86b, Tmem87a, Tmem87b, Tmem88, Tmem89, Tmem8b,
Tmem9, Tmem91, Tmem92, Tmem94, Tmem95, Tmem97, Tmem98, Tmem9b, Tmf1, Tmie, Tmigd1, Tmigd3, Tmod1, Tmod2, Tmod3, Tmod4, Tmpo, Tmppe, Tmprss11d, Tmprss11e, Tmprss11g, Tmprss12, Tmprss2, Tmprss3, Tmprss4,
Tmprss5, Tmprss6, Tmprss7, Tmprss9, Tmsb10, Tmsb15b1, Tmsb15l, Tmsb4x, Tmt1a, Tmt1a2, Tmt1a3, Tmt1b, Tmtc1, Tmtc2, Tmtc3, Tmtc4, Tmub1, Tmub2, Tmx1, Tmx2, Tmx3, Tmx4, Tnc, Tnf, Tnfaip1,
Tnfaip2, Tnfaip3, Tnfaip6, Tnfaip8, Tnfaip8l1, Tnfaip8l2, Tnfaip8l3, Tnfrsf10b, Tnfrsf11a, Tnfrsf11b, Tnfrsf12a, Tnfrsf13b, Tnfrsf13c, Tnfrsf14, Tnfrsf18, Tnfrsf19, Tnfrsf1a, Tnfrsf1b, Tnfrsf21, Tnfrsf22, Tnfrsf23, Tnfrsf25, Tnfrsf26, Tnfrsf4, Tnfrsf8,
Tnfrsf9, Tnfsf10, Tnfsf11, Tnfsf12, Tnfsf13, Tnfsf13b, Tnfsf14, Tnfsf18, Tnfsf4, Tnfsf8, Tnfsf9, Tnfsfm13, Tnik, Tnip1, Tnip2, Tnip3, Tnk1, Tnk2, Tnks, Tnks2, Tnmd, Tnn, Tnnc1, Tnnc2, Tnni1,
Tnni2, Tnni3, Tnni3k, Tnnt1, Tnnt2, Tnnt3, Tnp2, Tnpo1, Tnpo2, Tnpo3, Tnr, Tnrc18, Tnrc6a, Tnrc6b, Tnrc6c, Tns1, Tns2, Tns3, Tns4, Tnxb, Tob1, Tob2, Toe1, Togaram1, Togaram2,
Tollip, Tom1, Tom1l1, Tom1l2, Tomm20, Tomm22, Tomm34, Tomm40, Tomm40l, Tomm5, Tomm6, Tomm7, Tomm70a, Tomt, Top1, Top1mt, Top2a, Top2b, Top3a, Top3b, Top6bl, Topaz1, Topbp1, Topors, Toporsl,
Tor1a, Tor1aip1, Tor1aip2, Tor1b, Tor2a, Tor3a, Tor4a, Tox, Tox3, Tox4, Tpbg, Tpbpa, Tpcn1, Tpcn2, Tpd52, Tpd52l1, Tpd52l2, Tpgs1, Tpgs2, Tph1, Tph2, Tpi1, Tpk1, Tpm1, Tpm2,
Tpm3, Tpm4, Tpmt, Tpo, Tpp1, Tpp2, Tppp, Tppp2, Tppp3, Tpr, Tpra1, Tprg1, Tprg1l, Tprkb, Tprn, Tpsab1, Tpsb2, Tpsg1, Tpst1, Tpst2, Tpt1, Tpx2, Tra2a, Tra2b, Trabd,
Trabd2b, Tradd, Traf1, Traf2, Traf3, Traf3ip2, Traf3ip3, Traf4, Traf5, Traf6, Traf7, Trafd1, Traip, Traj11, Traj12, Traj15, Traj17, Traj23, Traj25, Traj26, Traj28, Traj29, Traj3, Traj32, Traj33,
Traj34, Traj4, Traj44, Traj45, Traj46, Traj47, Traj49, Traj56, Traj57, Traj59, Trak1, Trak2, Tram1, Tram1l1, Tram2, Trank1, Trap1, Trap1a, Trappc1, Trappc10, Trappc11, Trappc12, Trappc13, Trappc14, Trappc2,
Trappc2b, Trappc2l, Trappc3, Trappc3l, Trappc4, Trappc5, Trappc6a, Trappc6b, Trappc8, Trappc9, Trav10d, Trav12-2, Trav13-2, Trav15-1-dv6-1, Trav3-3, Trav3-4, Trav4-4-dv10, Trav6-1, Trav6d-4, Trbc2, Trbj2-1, Trbj2-3, Trbj2-4, Trbj2-5, Trbj2-7,
Trbv1, Trbv12-1, Trbv13-2, Trbv2, Trbv20, Trbv29, Trbv31, Trdj1, Trdmt1, Trdv1, Treh, Trem2, Trem3, Treml2, Treml4, Treml6, Trex1, Trf, Trgv2, Trgv6, Trhde, Trhr, Triap1, Trib1, Trib2,
Trib3, Tril, Trim11, Trim12a, Trim12c, Trim13, Trim14, Trim15, Trim16, Trim17, Trim2, Trim21, Trim23, Trim24, Trim25, Trim26, Trim27, Trim28, Trim3, Trim30a, Trim30b, Trim30d, Trim32, Trim34a, Trim34b,
Trim35, Trim36, Trim37, Trim39, Trim41, Trim44, Trim45, Trim46, Trim47, Trim50, Trim56, Trim59, Trim6, Trim62, Trim63, Trim65, Trim66, Trim67, Trim68, Trim69, Trim7, Trim71, Trim8, Trim80, Trim9,
Triml1, Trio, Triobp, Trip10, Trip11, Trip12, Trip13, Trip4, Trip6, Triqk, Trir, Trit1, Trmo, Trmt1, Trmt10a, Trmt10b, Trmt10c, Trmt11, Trmt112, Trmt13, Trmt1l, Trmt2a, Trmt2b, Trmt44, Trmt5,
Trmt6, Trmt61a, Trmt9b, Trmu, Trnau1ap, Trnp1, Trnt1, Tro, Troap, Trp53, Trp53bp1, Trp53bp2, Trp53i11, Trp53i13, Trp53inp1, Trp53inp2, Trp53rka, Trp53rkb, Trp73, Trpa1, Trpc1, Trpc2, Trpc3, Trpc4, Trpc4ap,
Trpc7, Trpm1, Trpm2, Trpm3, Trpm4, Trpm5, Trpm6, Trpm7, Trpm8, Trps1, Trpt1, Trpv2, Trpv3, Trpv4, Trrap, Trub1, Trub2, Try10, Tsacc, Tsc1, Tsc2, Tsc22d1, Tsc22d2, Tsc22d3, Tsc22d4,
Tsen15, Tsen2, Tsen34, Tsen54, Tsfm, Tsg101, Tsga10, Tsga10ip, Tsga13, Tshr, Tshz1, Tshz2, Tshz3, Tsku, Tsn, Tsnax, Tsnaxip1, Tspan1, Tspan11, Tspan12, Tspan13, Tspan14, Tspan15, Tspan17, Tspan18,
Tspan2, Tspan3, Tspan31, Tspan32, Tspan33, Tspan4, Tspan5, Tspan6, Tspan7, Tspan9, Tspear, Tspo, Tspo2, Tspoap1, Tspyl1, Tspyl2, Tspyl3, Tspyl4, Tspyl5, Tsr1, Tsr2, Tsr3, Tssc4, Tssk2, Tssk3,
Tssk6, Tst, Tstd1, Tstd2, Tstd3, Ttbk2, Ttc1, Ttc12, Ttc13, Ttc14, Ttc16, Ttc17, Ttc19, Ttc21a, Ttc21b, Ttc22, Ttc23, Ttc23l, Ttc27, Ttc28, Ttc3, Ttc32, Ttc33, Ttc34, Ttc36,
Ttc38, Ttc39a, Ttc39b, Ttc39c, Ttc39d, Ttc4, Ttc41, Ttc5, Ttc7, Ttc7b, Ttc8, Ttc9, Ttc9b, Ttc9c, Ttf1, Ttf2, Tti1, Tti2, Ttk, Ttl, Ttll1, Ttll10, Ttll11, Ttll12, Ttll13,
Ttll3, Ttll4, Ttll5, Ttll6, Ttll7, Ttll8, Ttll9, Ttn, Ttpa, Ttpal, Ttr, Ttyh1, Ttyh2, Ttyh3, Tub, Tuba1a, Tuba1b, Tuba1c, Tuba3a, Tuba4a, Tuba8, Tubb2a, Tubb2b, Tubb3, Tubb4a,
Tubb4b, Tubb5, Tubb6, Tubd1, Tube1, Tubg1, Tubg2, Tubgcp2, Tubgcp3, Tubgcp4, Tubgcp5, Tubgcp6, Tufm, Tuft1, Tulp1, Tulp2, Tulp3, Tulp4, Tunar, Tusc1, Tusc2, Tut1, Tut4, Tut7, Tvp23a,
Tvp23b, Twf1, Twf2, Twist1, Twnk, Twsg1, Txk, Txlna, Txlnb, Txlng, Txn1, Txn2, Txndc11, Txndc12, Txndc15, Txndc16, Txndc17, Txndc5, Txndc9, Txnip, Txnl1, Txnl4a, Txnl4b, Txnrd1, Txnrd2,
Txnrd3, Tymp, Tyms, Tyro3, Tyrobp, Tysnd1, Tyw1, Tyw2, Tyw3, Tyw5, Tzmp1, U2af1, U2af1l4, U2af2, U2surp, U90926, Uaca, Uap1, Uap1l1, Uba1, Uba2, Uba3, Uba5, Uba52, Uba6,
Uba7, Ubac1, Ubac2, Ubald1, Ubald2, Ubap1, Ubap1l, Ubap2, Ubap2l, Ubash3a, Ubash3b, Ubb, Ubc, Ubd, Ube2a, Ube2b, Ube2c, Ube2d1, Ube2d2a, Ube2d3, Ube2e1, Ube2e2, Ube2e3, Ube2f, Ube2g1,
Ube2g2, Ube2h, Ube2i, Ube2j1, Ube2j2, Ube2k, Ube2l3, Ube2l6, Ube2m, Ube2n, Ube2o, Ube2q1, Ube2q2, Ube2ql1, Ube2r2, Ube2s, Ube2t, Ube2u, Ube2v1, Ube2v2, Ube2w, Ube2z, Ube3a, Ube3b, Ube3c,
Ube3d, Ube4a, Ube4b, Ubfd1, Ubiad1, Ubl3, Ubl4a, Ubl4b, Ubl5, Ubl7, Ublcp1, Ubn1, Ubn2, Ubox5, Ubp1, Ubqln1, Ubqln2, Ubqln3, Ubqln4, Ubr1, Ubr2, Ubr3, Ubr4, Ubr5, Ubr7,
Ubtd1, Ubtd2, Ubxn1, Ubxn10, Ubxn11, Ubxn2a, Ubxn2b, Ubxn4, Ubxn6, Ubxn7, Ubxn8, Uchl1, Uchl3, Uchl4, Uchl5, Uck1, Uck2, Uckl1, Ucp2, Ucp3, Uevld, Ufc1, Ufd1, Ufl1, Ufm1,
Ufsp1, Ufsp2, Ugcg, Ugdh, Uggt1, Uggt2, Ugp2, Ugt1a1, Ugt1a10, Ugt1a2, Ugt1a5, Ugt1a6a, Ugt1a6b, Ugt1a8, Ugt1a9, Ugt2a3, Ugt2b1, Ugt2b34, Ugt2b35, Ugt2b36, Ugt2b5, Ugt3a1, Ugt3a2, Ugt8a, Uhmk1,
Uhrf1, Uhrf2, Uimc1, Ulbp1, Ulk1, Ulk2, Ulk3, Ulk4, Umad1, Umodl1, Umps, Unc119, Unc119b, Unc13a, Unc13b, Unc13c, Unc13d, Unc45a, Unc50, Unc5a, Unc5b, Unc5c, Unc5cl, Unc5d, Unc79,
Unc80, Unc93a2, Unc93b1, Uncx, Ung, Unk, Unkl, Uox, Upb1, Upf1, Upf2, Upf3a, Upf3b, Upk1a, Upk2, Upk3a, Upk3b, Upk3bl, Upp1, Upp2, Uprt, Uqcc1, Uqcc2, Uqcc3, Uqcc4,
Uqcc5, Uqcc6, Uqcr10, Uqcr11, Uqcrb, Uqcrc1, Uqcrc2, Uqcrfs1, Uqcrh, Uqcrq, Urad, Urah, Urb1, Urb2, Urgcp, Uri1, Urm1, Uroc1, Urod, Uros, Usb1, Use1, Usf1, Usf2, Usf3,
Ush1c, Ush1g, Ush2a, Ushbp1, Uso1, Usp1, Usp10, Usp11, Usp12, Usp13, Usp14, Usp15, Usp16, Usp17ld, Usp18, Usp19, Usp2, Usp20, Usp21, Usp22, Usp24, Usp25, Usp27x, Usp28, Usp29,
Usp3, Usp30, Usp31, Usp32, Usp33, Usp34, Usp35, Usp36, Usp37, Usp38, Usp39, Usp4, Usp40, Usp42, Usp43, Usp44, Usp45, Usp46, Usp47, Usp48, Usp49, Usp5, Usp50, Usp53, Usp54,
Usp6nl, Usp8, Usp9x, Uspl1, Ust, Utf1, Utp11, Utp14a, Utp14b, Utp15, Utp18, Utp20, Utp23, Utp25, Utp3, Utp4, Utp6, Utrn, Uts2, Uts2r, Uty, Uvrag, Uvssa, Uxs1, Uxt,
V1ra8, V1rd18, Vac14, Vamp1, Vamp2, Vamp3, Vamp4, Vamp5, Vamp8, Vangl1, Vangl2, Vapa, Vapb, Vars1, Vars2, Vash1, Vash2, Vasn, Vasp, Vat1, Vat1l, Vav1, Vav2, Vav3, Vax2,
Vbp1, Vcam1, Vcan, Vcf1, Vcf2, Vcl, Vcp, Vcpip1, Vcpkmt, Vdac1, Vdac2, Vdac3, Vdr, Vegfa, Vegfb, Vegfc, Vegfd, Veph1, Vezf1, Vezt, Vgf, Vgll2, Vgll3, Vgll4, Vhl,
Vil1, Vill, Vim, Vipas39, Vipr1, Vipr2, Virma, Vit, Vkorc1, Vkorc1l1, Vldlr, Vma12, Vma21, Vma22, Vmac, Vmn1r1, Vmn1r11, Vmn1r12, Vmn1r184, Vmn1r185, Vmn1r191, Vmn1r195, Vmn1r199, Vmn1r204, Vmn1r21,
Vmn1r219, Vmn1r220, Vmn1r233, Vmn1r28, Vmn1r30, Vmn1r33, Vmn1r38, Vmn1r4, Vmn1r40, Vmn1r51, Vmn1r55, Vmn1r68, Vmn1r72, Vmn1r75, Vmn1r8, Vmn1r82, Vmn1r87, Vmn1r88, Vmn2r1, Vmn2r102, Vmn2r106, Vmn2r116, Vmn2r117, Vmn2r121, Vmn2r16,
Vmn2r18, Vmn2r19, Vmn2r2, Vmn2r22, Vmn2r23, Vmn2r3, Vmn2r57, Vmn2r65, Vmn2r66, Vmn2r7, Vmn2r70, Vmn2r77, Vmn2r79, Vmn2r84, Vmn2r91, Vmn2r93, Vmp1, Vnn1, Vnn3, Vopp1, Vpreb1a, Vpreb3, Vps11, Vps13a, Vps13b,
Vps13c, Vps13d, Vps16, Vps18, Vps25, Vps26a, Vps26b, Vps26c, Vps28, Vps29, Vps33a, Vps33b, Vps35, Vps35l, Vps36, Vps37a, Vps37b, Vps37c, Vps37d, Vps39, Vps41, Vps45, Vps4a, Vps4b, Vps50,
Vps51, Vps52, Vps53, Vps54, Vps72, Vps8, Vps9d1, Vrk1, Vrk2, Vrk3, Vrtn, Vsig10, Vsig10l, Vsig10l2, Vsig8, Vsir, Vsnl1, Vstm2b, Vstm2l, Vstm5, Vsx1, Vta1, Vtcn1, Vti1a, Vti1b,
Vtn, Vwa1, Vwa2, Vwa3a, Vwa3b, Vwa5a, Vwa5b1, Vwa5b2, Vwa7, Vwa8, Vwc2, Vwc2l, Vwce, Vwf, Wac, Wap, Wapl, Wars1, Wars2, Was, Wasf1, Wasf2, Wasf3, Washc1, Washc2,
Washc3, Washc4, Washc5, Wasl, Wbp1, Wbp11, Wbp1l, Wbp2, Wbp2nl, Wbp4, Wdcp, Wdfy1, Wdfy2, Wdfy3, Wdfy4, Wdhd1, Wdpcp, Wdr1, Wdr11, Wdr12, Wdr13, Wdr17, Wdr18, Wdr19, Wdr20,
Wdr24, Wdr25, Wdr26, Wdr27, Wdr3, Wdr31, Wdr33, Wdr35, Wdr37, Wdr38, Wdr4, Wdr41, Wdr43, Wdr44, Wdr45, Wdr45b, Wdr46, Wdr47, Wdr48, Wdr5, Wdr53, Wdr54, Wdr55, Wdr59, Wdr5b,
Wdr6, Wdr62, Wdr64, Wdr7, Wdr70, Wdr73, Wdr74, Wdr75, Wdr76, Wdr77, Wdr81, Wdr82, Wdr83, Wdr83os, Wdr86, Wdr89, Wdr90, Wdr91, Wdr93, Wdr95, Wdsub1, Wdtc1, Wee1, Wee2, Wfdc1,
Wfdc11, Wfdc12, Wfdc13, Wfdc16, Wfdc17, Wfdc18, Wfdc2, Wfdc21, Wfdc3, Wfdc6a, Wfikkn1, Wfikkn2, Wfs1, Whamm, Whr1, Whrn, Wif1, Wipf1, Wipf2, Wipf3, Wipi1, Wipi2, Wiz, Wls, Wnk1,
Wnk2, Wnk3, Wnk4, Wnt1, Wnt10a, Wnt10b, Wnt11, Wnt16, Wnt2b, Wnt3a, Wnt4, Wnt5a, Wnt5b, Wnt6, Wnt7a, Wnt7b, Wnt8a, Wnt8b, Wnt9a, Wnt9b, Wrap53, Wrap73, Wrn, Wrnip1, Wsb1,
Wsb2, Wscd1, Wscd2, Wtap, Wtip, Wwc1, Wwc2, Wwox, Wwp1, Wwp2, Wwtr1, Xab2, Xaf1, Xbp1, Xdh, Xiap, Xirp1, Xk, Xkr4, Xkr5, Xkr6, Xkr7, Xkr8, Xkr9, Xndc1,
Xntrpc, Xpa, Xpc, Xpnpep1, Xpnpep2, Xpnpep3, Xpo1, Xpo4, Xpo5, Xpo6, Xpo7, Xpot, Xpr1, Xrcc1, Xrcc2, Xrcc3, Xrcc4, Xrcc5, Xrcc6, Xrn1, Xrn2, Xrra1, Xtbd1, Xxylt1, Xylb,
Xylt1, Xylt2, Yae1d1, Yaf2, Yap1, Yars1, Yars2, Ybey, Ybx1, Ybx2, Ybx3, Ydjc, Yeats2, Yeats4, Yes1, Yif1a, Yif1b, Yipf1, Yipf2, Yipf3, Yipf4, Yipf5, Yipf6, Yipf7, Yjefn3,
Yju2, Yju2b, Ykt6, Ylpm1, Yme1l1, Yod1, Ypel1, Ypel2, Ypel3, Ypel4, Ypel5, Yrdc, Ythdc1, Ythdf1, Ythdf2, Ythdf3, Ywhab, Ywhae, Ywhag, Ywhah, Ywhaq, Ywhaz, Yy1, Yy2, Zap70,
Zar1, Zbed3, Zbed4, Zbed6, Zbp1, Zbtb1, Zbtb10, Zbtb11, Zbtb12, Zbtb14, Zbtb16, Zbtb17, Zbtb18, Zbtb2, Zbtb20, Zbtb21, Zbtb22, Zbtb24, Zbtb25, Zbtb26, Zbtb3, Zbtb32, Zbtb33, Zbtb34, Zbtb35,
Zbtb37, Zbtb38, Zbtb39, Zbtb4, Zbtb40, Zbtb41, Zbtb42, Zbtb43, Zbtb44, Zbtb45, Zbtb46, Zbtb47, Zbtb48, Zbtb49, Zbtb5, Zbtb6, Zbtb7a, Zbtb7b, Zbtb7c, Zbtb8a, Zbtb8b, Zbtb8os, Zbtb9, Zc2hc1a, Zc2hc1b,
Zc2hc1c, Zc3h10, Zc3h11a, Zc3h11d, Zc3h12a, Zc3h12b, Zc3h12c, Zc3h12d, Zc3h13, Zc3h14, Zc3h15, Zc3h18, Zc3h3, Zc3h4, Zc3h6, Zc3h7a, Zc3h8, Zc3hav1, Zc3hav1l, Zc3hc1, Zc4h2, Zcchc10, Zcchc13, Zcchc14, Zcchc17,
Zcchc18, Zcchc2, Zcchc24, Zcchc3, Zcchc4, Zcchc7, Zcchc8, Zcchc9, Zcrb1, Zcwpw1, Zdbf2, Zdhhc1, Zdhhc11, Zdhhc12, Zdhhc13, Zdhhc14, Zdhhc16, Zdhhc17, Zdhhc18, Zdhhc19, Zdhhc2, Zdhhc20, Zdhhc21, Zdhhc23, Zdhhc24,
Zdhhc3, Zdhhc4, Zdhhc5, Zdhhc6, Zdhhc7, Zdhhc8, Zdhhc9, Zeb1, Zeb2, Zer1, Zfand1, Zfand2a, Zfand2b, Zfand3, Zfand4, Zfand5, Zfand6, Zfas1, Zfat, Zfc3h1, Zfhx2, Zfhx3, Zfhx4, Zfp1, Zfp1003,
Zfp1004, Zfp1005, Zfp1006, Zfp1007, Zfp1008, Zfp101, Zfp105, Zfp106, Zfp109, Zfp11, Zfp110, Zfp111, Zfp112, Zfp113, Zfp114, Zfp119a, Zfp119b, Zfp12, Zfp120, Zfp128, Zfp13, Zfp141, Zfp142, Zfp143, Zfp146,
Zfp148, Zfp157, Zfp160, Zfp169, Zfp174, Zfp180, Zfp182, Zfp184, Zfp185, Zfp189, Zfp2, Zfp202, Zfp207, Zfp212, Zfp213, Zfp217, Zfp219, Zfp229, Zfp235, Zfp236, Zfp239, Zfp24, Zfp248, Zfp251, Zfp26,
Zfp260, Zfp263, Zfp266, Zfp267, Zfp268, Zfp27, Zfp273, Zfp275, Zfp276, Zfp277, Zfp28, Zfp280b, Zfp280c, Zfp280d, Zfp281, Zfp282, Zfp286, Zfp287, Zfp292, Zfp3, Zfp30, Zfp300, Zfp316, Zfp318, Zfp319,
Zfp322a, Zfp324, Zfp326, Zfp329, Zfp334, Zfp335, Zfp341, Zfp346, Zfp35, Zfp354a, Zfp354b, Zfp354c, Zfp358, Zfp36, Zfp362, Zfp365, Zfp367, Zfp369, Zfp36l1, Zfp36l2, Zfp37, Zfp382, Zfp383, Zfp384, Zfp385a,
Zfp385b, Zfp385c, Zfp386, Zfp39, Zfp395, Zfp397, Zfp398, Zfp40, Zfp407, Zfp408, Zfp41, Zfp410, Zfp414, Zfp418, Zfp420, Zfp422, Zfp423, Zfp426, Zfp428, Zfp429, Zfp438, Zfp442, Zfp444, Zfp445, Zfp446,
Zfp449, Zfp451, Zfp454, Zfp455, Zfp456, Zfp457, Zfp458, Zfp459, Zfp46, Zfp462, Zfp467, Zfp472, Zfp473, Zfp493, Zfp503, Zfp507, Zfp51, Zfp511, Zfp512, Zfp512b, Zfp513, Zfp516, Zfp518a, Zfp518b, Zfp521,
Zfp523, Zfp524, Zfp526, Zfp53, Zfp532, Zfp536, Zfp54, Zfp541, Zfp551, Zfp553, Zfp558, Zfp560, Zfp563, Zfp566, Zfp568, Zfp57, Zfp574, Zfp575, Zfp579, Zfp58, Zfp580, Zfp583, Zfp59, Zfp592, Zfp593,
Zfp593os, Zfp595, Zfp597, Zfp598, Zfp599, Zfp60, Zfp605, Zfp606, Zfp607b, Zfp608, Zfp609, Zfp61, Zfp612, Zfp617, Zfp618, Zfp619, Zfp62, Zfp622, Zfp623, Zfp626, Zfp628, Zfp629, Zfp637, Zfp638, Zfp639,
Zfp64, Zfp641, Zfp644, Zfp646, Zfp65, Zfp652, Zfp653, Zfp655, Zfp658, Zfp661, Zfp663, Zfp664, Zfp667, Zfp668, Zfp672, Zfp677, Zfp68, Zfp687, Zfp688, Zfp689, Zfp69, Zfp691, Zfp692, Zfp696, Zfp697,
Zfp7, Zfp703, Zfp704, Zfp706, Zfp707, Zfp708, Zfp709, Zfp710, Zfp711, Zfp712, Zfp715, Zfp719, Zfp729a, Zfp729b, Zfp738, Zfp74, Zfp740, Zfp746, Zfp747, Zfp747l1, Zfp748, Zfp750, Zfp758, Zfp759, Zfp760,
Zfp763, Zfp764, Zfp764l1, Zfp768, Zfp770, Zfp771, Zfp773, Zfp775, Zfp777, Zfp780b, Zfp784, Zfp786, Zfp787, Zfp788, Zfp790, Zfp791, Zfp799, Zfp800, Zfp804a, Zfp804b, Zfp808, Zfp809, Zfp81, Zfp810, Zfp811,
Zfp819, Zfp82, Zfp820, Zfp821, Zfp825, Zfp827, Zfp830, Zfp839, Zfp84, Zfp846, Zfp85, Zfp850, Zfp865, Zfp866, Zfp867, Zfp868, Zfp87, Zfp870, Zfp871, Zfp872, Zfp874a, Zfp874b, Zfp879, Zfp882, Zfp9,
Zfp90, Zfp91, Zfp92, Zfp93, Zfp932, Zfp933, Zfp935, Zfp936, Zfp937, Zfp938, Zfp94, Zfp940, Zfp941, Zfp942, Zfp943, Zfp944, Zfp945, Zfp946, Zfp947, Zfp948, Zfp949, Zfp950, Zfp951, Zfp952, Zfp953,
Zfp954, Zfp956, Zfp957, Zfp958, Zfp959, Zfp960, Zfp961, Zfp963, Zfp970, Zfp971, Zfp974, Zfp975, Zfp976, Zfp980, Zfp981, Zfp982, Zfp983, Zfp984, Zfp985, Zfp988, Zfp989, Zfp994, Zfp995, Zfp998, Zfpl1,
Zfpm1, Zfpm2, Zfr, Zfr2, Zfx, Zfyve1, Zfyve16, Zfyve19, Zfyve21, Zfyve26, Zfyve27, Zfyve28, Zfyve9, Zg16, Zgpat, Zgrf1, Zhx1, Zhx2, Zhx3, Zic1, Zic3, Zic4, Zic5, Zik1, Zim1,
Zkscan1, Zkscan14, Zkscan16, Zkscan17, Zkscan2, Zkscan3, Zkscan4, Zkscan5, Zkscan6, Zkscan7, Zkscan8, Zmat1, Zmat2, Zmat3, Zmat4, Zmat5, Zmiz1, Zmiz2, Zmpste24, Zmym1, Zmym2, Zmym3, Zmym4, Zmym5, Zmym6,
Zmynd10, Zmynd11, Zmynd12, Zmynd15, Zmynd19, Zmynd8, Znfx1, Zng1, Znhit1, Znhit2, Znhit3, Znhit6, Znrd2, Znrf1, Znrf2, Znrf3, Zp1, Zp2, Zp3r, Zpbp, Zpbp2, Zpld2, Zpr1, Zranb1, Zranb2,
Zranb3, Zrsr2, Zrsr2-ps1, Zscan10, Zscan12, Zscan18, Zscan2, Zscan20, Zscan21, Zscan22, Zscan25, Zscan26, Zscan29, Zscan4d, Zswim1, Zswim2, Zswim3, Zswim4, Zswim5, Zswim6, Zswim7, Zswim8, Zswim9, Zup1, Zw10,
Zwilch, Zwint, Zxdc, Zyg11a, Zyg11b, Zyx, Zzef1, Zzz3
